Pathway: Excitatory Neural Signalling Through 5-HTR 7 and Serotonin
Species: Rattus norvegicus
Database: SMPDB, Enrichment Map gene sets
Identifier: SMP0000311
Note: members projected from human orthologs

Genes (6):
- Ppp1ca (protein phosphatase 1 catalytic subunit alpha)
- Htr7 (5-hydroxytryptamine receptor 7)
- Prkacb (protein kinase cAMP-activated catalytic subunit beta)
- Creb1 (cAMP responsive element binding protein 1)
- Gngt1 (G protein subunit gamma transducin 1)
- Gnb1 (G protein subunit beta 1)
